Organism: Homo sapiens
Source: DSigDB
Evidence: approved drug, PubChem bioassay activity

Targets (2):
- SLCO1B1 (solute carrier organic anion transporter family member 1B1): IC50 3.6 uM
- HMGCR (3-hydroxy-3-methylglutaryl-CoA reductase): IC50 0.00559 uM

Compound: pravastatin
